Gene set: kidney transplantation
Species: Homo sapiens
Database: Harmonizome dataset GAD Gene-Disease Associations
Description: disease cluster belonging to disease group renal (Genetic Association Database)
Set type: disease
Association: gene-disease associations curated from genetic association studies
Measurement: genetic association by data aggregation from genome-wide association and other genetic association studies

Genes (11):
- HLA-DRB1 (major histocompatibility complex, class II, DR beta 1)
- HLA-C (major histocompatibility complex, class I, C)
- IL6 (interleukin 6)
- PDCD1 (programmed cell death 1)
- CD28 (CD28 molecule)
- CTLA4 (cytotoxic T-lymphocyte associated protein 4)
- KIR2DL2 (killer cell immunoglobulin like receptor, two Ig domains and long cytoplasmic tail 2)
- IMPDH1 (inosine monophosphate dehydrogenase 1)
- KIR2DL3 (killer cell immunoglobulin like receptor, two Ig domains and long cytoplasmic tail 3)
- ICOS (inducible T cell costimulator)
- KIR2DS2 (killer cell immunoglobulin like receptor, two Ig domains and short cytoplasmic tail 2)
